Set: PMC7544845 F6
Species: Homo sapiens
Database: Enrichr library PFOCR Pathways 2023
Study: PMC7544845
Set type: genes read from a pathway figure of a published paper
Resource: https://pfocr.wikipathways.org/

Genes (10):
CD28 CD4 HES1 IL2 IL21 MAK NOTCH1 PDK1 PTEN ZAP70
